Organism: Bos taurus
Source: Gene Ontology annotations
Aspect: molecular function
Evidence codes: IEA electronic annotation

Genes annotated directly (1):
- FASN (fatty acid synthase): enables, IEA

GO term: phosphopantetheine binding
Binding to phosphopantetheine, the vitamin pantetheine 4'-(dihydrogen phosphate).
Identifier: GO:0031177
Parent terms: is a vitamin binding; is a anion binding; is a modified amino acid binding; is a sulfur compound binding
